Organism: Homo sapiens
Source: Human Reference Atlas ASCT+B tables
Organ: lymph node
References: Shin JY, Wang CY, Lin CC, Chu CL. A recently described type 2 conventional dendritic cell cDC2 subset mediates inflammation. Cell Mol Immunol. 2020 Dec;1712:1215-1217. https://doi.org/10.1038/s41423-020-0511-y. Epub 2020 Jul 30. PMID: 32732988; PMCID: PMC7785008.; https://doi.org/10.1038/s41423-020-0511-y; Summers KL, Hock BD, McKenzie JL, Hart DN. Phenotypic characterization of five dendritic cell subsets in human tonsils. Am J Pathol. 2001 Jul;1591:285-95. https://doi.org/10.1016/S0002-94401061694-X. PMID: 11438475; PMCID: PMC1850402.; https://doi.org/10.1016/S0002-94401061694-X; Granot T, Senda T, Carpenter DJ, Matsuoka N, Weiner J, Gordon CL, Miron M, Kumar BV, Griesemer A, Ho SH, Lerner H, Thome JJC, Connors T, Reizis B, Farber DL. Dendritic Cells Display Subset and Tissue-Specific Maturation Dynamics over Human Life. Immunity. 2017 Mar 21;463:504-515. https://doi.org/10.1016/j.immuni.2017.02.019. PMID: 28329707; PMCID: PMC5415308

Gene markers (3):
CD1C CD86 CLEC10A

Protein markers (4):
CD11c+, CD1c+, HLA-DR+, SIRPa+

Cell type: Conventional Dendritic Cell cDC2, lymph node
Located in: Interfollicular Cortex
